# Profilin 2 complex (mouse)

Organism: Mus musculus
Source: Enrichr library CORUM
Set type: subunits of a protein complex or assembly
Resource: http://mips.helmholtz-muenchen.de/genre/proj/corum/

Genes (9):
Actb Cyfip1 Dnm1 Hspa8 Pfn2 Nckap1 Rock2 Syn1 Syn2
